high-density lipoprotein particle binding (GO:0008035)
Homo sapiens, miEAA, GO Annotations mature

microRNAs (2):
hsa-miR-30c-5p, hsa-miR-9-5p
